Disease: autosomal dominant nonsyndromic deafness 79
Species: Caenorhabditis elegans
Database: Alliance of Genome Resources disease annotations
Description: An autosomal dominant nonsyndromic deafness that has material basis in heterozygous mutation in the SCD5 gene on chromosome 4q21.22.
Identifier: DOID:0112160
Synonyms: autosomal dominant deafness 79; DFNA79; HEARING LOSS, AUTOSOMAL DOMINANT 79
Parent terms: is a autosomal dominant nonsyndromic deafness
Evidence codes: IEA electronic annotation

Associated genes (3):
- fat-5 (Delta(9)-fatty-acid desaturase fat-5): implicated via orthology, IEA based on SCD5 (Hsa)
- fat-6 (Delta(9)-fatty-acid desaturase fat-6): implicated via orthology, IEA based on SCD5 (Hsa)
- fat-7 (Delta(9)-fatty-acid desaturase fat-7): implicated via orthology, IEA based on SCD5 (Hsa)
